CLK1 (CDC like kinase 1)
Homo sapiens, KEA3, ARCHS4.coexp library

Content: genes co-expressed with the kinase across public RNA-seq samples

Co-expressed genes (300):
ATF7IP LY9 CCNH RNF125 ZBTB43 BLTP1 CNTRL FYB1 HNRNPH1 TCF23 KLF2 NIBAN3 CHD1 N4BP2L2 GPCPD1 SMG1P3 POU5F2 ZNF229 ZNF891 ERN1 CCDC66 CSRNP1 ITGA4 PIK3R1 SHPRH
DOCK11 TIGD1 RHOH ZNF224 SRSF6 AHSA2P MPV17L DOCK10 MYCBPAP CFAP44 NLRP1 MDM4 TMF1 KLHL28 PTGER4 TCF4 AKAP13 SMG1P1 RASA2 TSC22D3 TAGAP PPP5D1P RRN3P1 KDM7A ZBTB10
ARRDC3 ZNF394 RBL2 ATOSA KANSL1L NPHP3 SMCHD1 CD28 EIF4A2 AGO3 TASOR SGCG H3-3B SLC12A6 PPP4R3A OR7D2 GPRIN3 ATM RAPGEF6 TMC8 CCNT2 ZNF264 NMT2 ARL17B MDS2
HMGB3P10 CASP8 PELI1 BCLAF1 AP3B2 PRDM2 USHBP1 CLEC2D SP140L CENPC FNBP4 ZNF329 HAUS3 WHAMM ZFAND5 CHORDC1 IZUMO2 ARAP2 RESF1 STK17B ZNF713 PTPN4 MAP3K2 ANKRD44 PCF11
SRSF3 TUT4 CELF2 LAX1 RBM5 ZFP36 ASPA ATXN7 CFLAR DUSP1 KLF6 GABPB2 PARP8 FOS CYTH1 SOX11 GVINP1 ICA1L RSRP1 CYTIP IL7R ADGRD2 CA5B PER1 FBXL20
JUN RASGEF1B ZBTB25 RC3H1 ZNF101 ANKRD36B SMG1P4 TRA2A B2M SARAF TRIM22 CATSPERG SPATA6L USP15 CRYZP1 IL12RB1 DNAJB14 KNOP1P5 CYLD JUND TXNIP ARID4B LINC00680 PHKG1P1 SPINK13
TXK CDC42SE2 DDX3Y MRLN P2RY8 DAZAP2 BCL11B PDCD4 GPBP1 KMT2E CYCSP34 ZNF154 ZC3H12D ING3 DDX5 DGKE CNOT6L MARCHF6 CXCR4 SLC35A1 SRSF5 TCP11L2 KLF12 GTF2IRD2 PKD1L2
ATAD2B PGBD4P3 BEAN1 EPC1 MBNL1 ZNF234 MAP3K1 TET2 JUNB DELEC1 CLK4 PAG1 RGS1 PHC3 KBTBD2 KLHL24 ARHGAP15 ELF2 JMJD1C ELF1 DENND4A OGT DNAJB1 BAZ2B OPRM1
IGFL4 RNGTT NCOA1 DUSP10 HELB ITK RIPOR2 XRN1 CD69 EIF1B YPEL5 RGS2 ANKRD36 KIF6 PIK3IP1 MGAT4A CLEC2B NLRP12 MBD5 LHFPL5 REL USP3 TRIM38 SYNE2 CEP95
RASGRP1 SNRK AMD1P4 ZMYM5 TNFAIP3 BTG1 PPP1R15A SSH2 RGPD5 IAH1 NXF1 MKLN1 VPS13C NPAP1 AP4S1 EIF1 CHD2 NR4A2 NXNL2 SF3B1 RNF112 F2RL3 TRIM73 RORA HYCC2
ARID4A PCMTD1 GID4 ZNF292 RNF222 ABI1 CREBRF RBM39 ACAP1 TTC14 SLC24A4 DOCK8 SYNE3 CARD8 CDC14A DDHD1 SLFN12L IRAG2 NEK1 NUGGC RB1CC1 NFKBIA PARP15 RBM6 HNRNPDL
KAT6A RICTOR IFRD1 NLRC3 UHRF2 PTPRC MOB1A RSRC2 TRAT1 CRLF3 ZNF451 NKTR STK4 PNRC1 HECA ZNF431 BTN3A1 TNRC6B ARID1B ARGLU1 NFKBIZ PRKCH WTAP ZNF568 HERC1
